CREB3 (cAMP responsive element binding protein 3)
Homo sapiens, ChEA3 tissue library, osteoblast

Content: genes co-expressed with the factor in samples of this tissue

Co-expressed genes (300):
GFUS, ORMDL2, VPS25, TIMM23, DIABLO, PSMD8, POLR2C, MANBAL, ECHS1, PSMC4, RNF25, COPS6, PSMD13, RPS6KB2, OTUB1, NUTF2, LSM4, CDK5, MRPL17, PDZD11, IDH3G, PSMB5, GSS, EIPR1, EIF2B4,
MRPL58, CLIC1, SAP30BP, EIF6, LGALS1, BNIP1, MED19, MRPL37, GEMIN7, PPIL1, SLC25A11, TIMM22, KCTD17, PHB1, AP2S1, MYL6, SRA1, VPS72, GSTO1, PMPCA, FADD, PMM1, RTF2, ATP5MC3, DCTN3,
RABGGTA, NME1, OVCA2, NUDCD1, PSMC3, PDLIM4, METTL1, PDRG1, RP3-461F17.3, VDAC2, TIMM50, TACO1, SNU13, PRDX2, BPNT1, UBE2N, MRPS7, PTGES2, TBCB, NSDHL, PARL, HSD17B10, ASMTL, BABAM1, CHCHD2,
DNTTIP1, SLC25A1, NTMT1, CAMK2N2, PLEK2, PEF1, BRMS1, MRPL44, DRG1, TTI2, PPP1CA, ACOT7, ECE2, TRAPPC4, C14orf119, COPE, TMEM223, SCO2, MPDU1, RNF5, GOSR2, DGUOK, UROD, PSMA5, MRPL2,
FLAD1, DAP3, RAN, CFAP20, NUDC, MED27, STX5, APTX, DPCD, ATP5MC1, NELFE, CYC1, ATP5PB, SUPT4H1, VMA12, SNRPB, UFD1, C8orf76, SUCLG1, YARS2, NAA10, UQCRC1, AHCY, TLCD1, DCTPP1,
PRMT1, MRTO4, PRELID1, FAHD2A, GRK6, ZDHHC16, MANF, MRPL9, GRHPR, CSTF3, ZCCHC17, BAK1, MYG1, PMF1, MRPL12, CUTA, MRPS12, SNX11, SMIM12, MRPL43, MCAT, MRPL28, NME2, HSPBP1, GSTP1,
PUF60, PPIA, CSNK2B, PARK7, ELP6, ERAL1, MRM3, STYXL1, TSFM, COMMD9, DAD1, KCTD14, CCT7, TOR1A, CCT4, SNRNP25, FARSA, RNF113A, TMX2, NOSIP, WDR46, HMBS, ETV4, DDA1, TSG101,
MRPL38, NHP2, MED31, ATG101, MRPS34, ERCC1, RRP36, FIBP, RTCB, NDUFS3, ARPC3, GLRX3, PSMB7, CTNNBL1, SDHAF4, ATP6V0B, PSMC5, NXT1, GET3, NIP7, TOMM22, FKBPL, RNASEH2A, ERI3, SLC25A5,
POLR1C, MTFP1, EIF3I, LCE1F, ATP5F1C, UBTD1, TTC9C, MCRS1, IL1B, ATP6V0D1, NANS, RUVBL1, NUBP1, GALK1, GATC, TUFM, CLTA, EEF1B2, PIN1, GPS1, MRPL24, ERH, WRAP53, CIB2, PSMB2,
NMRAL1, GPN1, MRPS18A, ARFIP2, C11orf98, PRDX3, PSMB4, LSM2, MRPL21, CIDEA, TARBP2, TSEN34, PEX39, EIF2B3, PRADC1, EXOSC5, CCDC71, PQBP1, UTP4, SAMM50, WDR54, COMMD7, POP4, COPZ1, ATP5MF,
REEP2, RP11-423H2.1, DNAJC8, NOP10, MRPS2, COMMD1, GPSM3, MRPL49, MT1A, UQCRFS1, NSFL1C, PHB2, SSNA1, TMSB10, NUBP2, ELOF1, DHPS, UQCRC2, POC1A, PSMB3, EMC8, MLX, STUB1, IDH3B, CUEDC2,
NOP16, URM1, STARD3NL, ELP5, RPS7, NAXE, RAE1, PNP, EIF2B2, UBD, GPR3, PPIE, SPINT1, EXOSC7, ADRM1, RUVBL2, IL11, UBL7, PSMB6, POLE4, COQ6, RPL35, TRAPPC1, PINX1, IL1A
